Gene set: PMC9795334-mmc3.xlsx-Sheet1-HSC 12Hr DOWN
Species: Homo sapiens
Database: Enrichr library Rummagene signatures
Study: PMC9795334
Set type: gene sets mined from supplementary tables of open-access papers
Resource: https://rummagene.com/

Labelled down (192):
ABCA1, ABCG1, ADCY9, ALDH1A1, ALDOC, AMPD3, ANG, APOE, ARHGAP26, ARMC3, ART4, BAZ2B, BBS4, BDH2, BEX4, BGN, BTG1, CAPSL, CAVIN2, CCDC62, CCDC69, CCND3, CD38, CDKN1B, CHCHD7,
CHST15, CLCA1, CLDN5, CLEC1A, CMPK2, CNRIP1, COQ8A, CPXM1, DDX4, DENND1C, DNAH1, DNTT, DPP4, DUSP1, ELMO3, EPHX1, EPSTI1, EVL, EXPH5, FABP4, FAP, FBP1, FBXO32, FKBP7, FMO5,
FOS, GAB1, GBP1, GBP2, GBP3, GFI1, GM2A, GPRIN2, GSAP, GSTK1, GSTM1, GSTM5, GSTT1, H1-2, H2AC25, H2AZ2, H3-3A, H3-5, HACD4, HDAC11, HIGD1C, HMG20A, HMGN3, HOXB5, IER2,
IFI44, IFIT1, IFIT1B, IGF2R, IL15, IL16, IRF6, ISLR, ITIH5, JUN, KAZALD1, KCNAB1, KLHL24, LBP, LTB, MAF, MAMDC2, MAP2K5, MARCKS, MPG, MYH6, MYO1F, NACA, NAV2, NEIL1,
NEO1, NFKBIA, NFKBIZ, NR1I3, NR3C2, NRXN1, NXNL2, OBSCN, OSGEPL1, PABPC4L, PATJ, PDGFC, PDGFD, PDZK1IP1, PGR, PHACTR2, PHLDB2, PIK3IP1, PINK1, PLXNC1, PML, PNRC1, PPARGC1A, PPM1K, PRR15,
PRTN3, PTN, PTPN22, PYGM, RAB37, RAB40A, RAB40AL, RAB40B, RAMP1, RARB, RBP1, RCN2, REPS2, RGS1, RNASE4, RNASE6, RORA, RPL13, RPL18, RPL36, RPL37A, RPL37AP8, RPS10, RPS13, RPS15,
RPS18, RPS24, RPS7, RPS9, RRAS, RUNX1T1, SCAPER, SELENBP1, SELENOM, SERPINF1, SIK1, SLAMF1, SLC15A2, SLC25A53, SMPDL3A, SPEG, SPO11, SRGAP3, ST3GAL6, STXBP4, SULT1A1, SULT1A2, SULT1A3, SULT1A4, TCP11L2,
TLE2, TLE6, TMEM140, TMEM191B, TMEM191C, TNIK, TRAPPC9, TSLP, TSPAN32, UNC45B, VCAM1, VNN1, VPREB1, VWF, ZC3H6, ZFAND5, ZFP36
